Organism: Rattus norvegicus
Source: miRecords validated targets

Validated targets (1):
- Kcnj16 (potassium inwardly-rectifying channel, subfamily J, member 16): PMID 18258830

microRNA: rno-miR-218
